vascular associated smooth muscle cell development
Gallus gallus, Gene Ontology annotations

The process aimed at the progression of a vascular smooth muscle cell over time, from initial commitment of the cell to a specific fate, to the fully functional differentiated cell. A vascular smooth muscle cell is a non-striated, elongated, spindle-shaped cell found lining the blood vessels.

Identifier: GO:0097084
Synonyms: vascular smooth muscle cell development
Parent terms: is a muscle cell development; part of vascular associated smooth muscle cell differentiation
Child terms with annotated genes: cardiac vascular smooth muscle cell development (1)
Aspect: biological process
Evidence codes: IEA electronic annotation

Genes annotated directly (2):
- A0A8V0ZHG0: involved in, IEA
- HES1 (hes family bHLH transcription factor 1): involved in, IEA

Further genes annotated to more specific terms (1):
NOTCH1
